MP:0000479 abnormal enterocyte morphology
Mus musculus, Enrichr library MGI Mammalian Phenotype 2017

Set type: genes associated with a phenotype

Genes (17):
- Smtn (smoothelin)
- Cldn15 (claudin 15)
- Tcf7l2 (transcription factor 7 like 2, T cell specific, HMG box)
- Muc2 (mucin 2)
- Epcam (epithelial cell adhesion molecule)
- Myd88 (myeloid differentiation primary response gene 88)
- Tlr2 (toll-like receptor 2)
- Htr2a (5-hydroxytryptamine (serotonin) receptor 2A)
- Agr2 (anterior gradient 2)
- Tgfb1 (transforming growth factor, beta 1)
- Esr2 (estrogen receptor 2 (beta))
- Ush1c (USH1 protein network component harmonin)
- Atp8a2 (ATPase, aminophospholipid transporter-like, class I, type 8A, member 2)
- Thra (thyroid hormone receptor alpha)
- Sav1 (salvador family WW domain containing 1)
- Elf3 (E74-like factor 3)
- Myo5b (myosin VB)
